Compound: PD129788
Species: Homo sapiens
Database: Probes & Drugs

Targets (11):
- ALDH1A1 (aldehyde dehydrogenase 1 family member A1): biochemical pActivity 4.45
- AMPC: biochemical pActivity 5.65
- CA1 (carbonic anhydrase 1): biochemical pActivity 7.3
- CA12 (carbonic anhydrase 12): biochemical pActivity 7.62
- CA2 (carbonic anhydrase 2): biochemical pActivity 7.28
- CA4 (carbonic anhydrase 4): biochemical pActivity 7.16
- CA9 (carbonic anhydrase 9): biochemical pActivity 7.68
- LMNA (lamin A/C): biochemical pActivity 5.3
- RORC (RAR related orphan receptor C): biochemical pActivity 6.05
- TGR: biochemical pActivity 4.2
- THRB (thyroid hormone receptor beta): biochemical pActivity 5.85
